Abnormal female external genitalia morphology
Homo sapiens, Human Phenotype Ontology gene annotations

Any structural abnormality of the female external genitalia.

Identifier: HP:0000055
Synonyms: Abnormal female external genitalia; Abnormality of female external genitalia
Parent terms: is a Abnormal external genitalia morphology; is a Abnormality of the female genitalia
Child terms with annotated genes: Abnormal clitoris morphology (98); Abnormal labia morphology (93); Ambiguous genitalia, female (9); Female pseudohermaphroditism (7); Hypoplastic female external genitalia (72)

Genes with this phenotype in their diseases (21):
- CASZ1 (castor zinc finger 1): 1p36 deletion syndrome (ORPHA:1606, occasional)
- CXCR4 (C-X-C motif chemokine receptor 4): WHIM syndrome 1 (OMIM:193670)
- DHH (desert hedgehog signaling molecule): 46,XY gonadal dysgenesis-motor and sensory neuropathy syndrome (ORPHA:168563, very frequent)
- GABRD (gamma-aminobutyric acid type A receptor subunit delta): 1p36 deletion syndrome (ORPHA:1606, occasional)
- HSPG2 (heparan sulfate proteoglycan 2): 1p36 deletion syndrome (ORPHA:1606, occasional)
- KCNAB2 (potassium voltage-gated channel subfamily A regulatory beta subunit 2): 1p36 deletion syndrome (ORPHA:1606, occasional)
- LUZP1 (leucine zipper protein 1): 1p36 deletion syndrome (ORPHA:1606, occasional)
- MMP23B (matrix metallopeptidase 23B): 1p36 deletion syndrome (ORPHA:1606, occasional)
- PCNT (pericentrin): Microcephalic osteodysplastic primordial dwarfism type II (ORPHA:2637, frequent)
- PDE4D (phosphodiesterase 4D): Acrodysostosis (ORPHA:950, frequent)
- PDPN (podoplanin): 1p36 deletion syndrome (ORPHA:1606, occasional)
- POR (cytochrome p450 oxidoreductase): Congenital adrenal hyperplasia due to cytochrome P450 oxidoreductase deficiency (ORPHA:95699, frequent)
- PRDM16 (PR/SET domain 16): 1p36 deletion syndrome (ORPHA:1606, occasional)
- PRKAR1A (protein kinase cAMP-dependent type I regulatory subunit alpha): Acrodysostosis (ORPHA:950, frequent)
- PRKCZ (protein kinase C zeta): 1p36 deletion syndrome (ORPHA:1606, occasional)
- RERE (arginine-glutamic acid dipeptide repeats): 1p36 deletion syndrome (ORPHA:1606, occasional)
- SKI (SKI proto-oncogene): 1p36 deletion syndrome (ORPHA:1606, occasional)
- SPEN (spen family transcriptional repressor): 1p36 deletion syndrome (ORPHA:1606, occasional)
- SRY (sex determining region Y): 46,XY sex reversal 1 (OMIM:400044)
- TWIST2 (twist family bHLH transcription factor 2): Ablepharon macrostomia syndrome (ORPHA:920, frequent)
- UBE4B (ubiquitination factor E4B): 1p36 deletion syndrome (ORPHA:1606, occasional)

Genes in whose patients this phenotype was looked for and not seen (1):
- CBX2 (chromobox 2): 46,XY sex reversal 5 (OMIM:613080, 0/1)

Further genes annotated to more specific terms (137):
- FIG4 (FIG4 phosphoinositide 5-phosphatase)
- ECEL1 (endothelin converting enzyme like 1)
- MKRN3-AS1 (MKRN3 antisense RNA 1)
- VAMP7 (vesicle associated membrane protein 7)
- ACTB (actin beta)
- GRIP1 (glutamate receptor interacting protein 1)
- PPP1R12A (protein phosphatase 1 regulatory subunit 12A)
- RAD21 (RAD21 cohesin complex component)
- CTCF (CCCTC-binding factor)
- GAD1 (glutamate decarboxylase 1)
- COX7B (cytochrome c oxidase subunit 7B)
- HSD3B2 (hydroxy-delta-5-steroid dehydrogenase, 3 beta- and steroid delta-isomerase 2)
- BSCL2 (BSCL2 lipid droplet biogenesis associated, seipin)
- NXN (nucleoredoxin)
- MAP3K1 (mitogen-activated protein kinase kinase kinase 1)
- FGFR2 (fibroblast growth factor receptor 2)
- PEX6 (peroxisomal biogenesis factor 6)
- CEP152 (centrosomal protein 152)
- ARID1B (AT-rich interaction domain 1B)
- AGPAT2 (1-acylglycerol-3-phosphate O-acyltransferase 2)
- CDT1 (chromatin licensing and DNA replication factor 1)
- PEX5 (peroxisomal biogenesis factor 5)
- CYP11A1 (cytochrome P450 family 11 subfamily A member 1)
- CDC6 (cell division cycle 6)
- MYH3 (myosin heavy chain 3)
- FZD2 (frizzled class receptor 2)
- HNRNPR (heterogeneous nuclear ribonucleoprotein R)
- IRF6 (interferon regulatory factor 6)
- SLC25A24 (solute carrier family 25 member 24)
- CD96 (CD96 molecule)
- ORC6 (origin recognition complex subunit 6)
- DHX37 (DEAH-box helicase 37)
- GATA4 (GATA binding protein 4)
- SMC1A (structural maintenance of chromosomes 1A)
- POC1A (POC1 centriolar protein A)
- SNORD116-1 (small nucleolar RNA, C/D box 116-1)
- ORC1 (origin recognition complex subunit 1)
- MAB21L1 (mab-21 like 1)
- SMCHD1 (structural maintenance of chromosomes flexible hinge domain containing 1)
- RSPO1 (R-spondin 1)
- ISL1 (ISL LIM homeobox 1)
- UBR1 (ubiquitin protein ligase E3 component n-recognin 1)
- HDAC8 (histone deacetylase 8)
- PEX2 (peroxisomal biogenesis factor 2)
- CCNQ (cyclin Q)
- PEX12 (peroxisomal biogenesis factor 12)
- PMM2 (phosphomannomutase 2)
- RBSN (rabenosyn, RAB effector)
- ESR2 (estrogen receptor 2)
- CACHD1 (cache domain containing 1)
- MKS1 (MKS transition zone complex subunit 1)
- HYMAI (hydatidiform mole associated and imprinted)
- DVL1 (dishevelled segment polarity protein 1)
- NIPBL (NIPBL cohesin loading factor)
- VAC14 (VAC14 component of PIKFYVE complex)
- INSR (insulin receptor)
- ATR (ATR checkpoint kinase)
- RAB3GAP1 (RAB3 GTPase activating protein catalytic subunit 1)
- MAU2 (MAU2 sister chromatid cohesion factor)
- SNRPN (small nuclear ribonucleoprotein polypeptide N)
- ROR2 (ROR family WNT receptor 2)
- SEMA3E (semaphorin 3E)
- PEX10 (peroxisomal biogenesis factor 10)
- TBC1D20 (TBC1 domain family member 20)
- RAB18 (RAB18, member RAS oncogene family)
- WWOX (WW domain containing oxidoreductase)
- NPAP1 (nuclear pore associated protein 1)
- LMNA (lamin A/C)
- NDN (necdin, MAGE family member)
- CYP11B1 (cytochrome P450 family 11 subfamily B member 1)
- DVL3 (dishevelled segment polarity protein 3)
- MKRN3 (makorin ring finger protein 3)
- NR3C1 (nuclear receptor subfamily 3 group C member 1)
- FRAS1 (Fraser extracellular matrix complex subunit 1)
- B3GLCT (beta 3-glucosyltransferase)
- PEX19 (peroxisomal biogenesis factor 19)
- FREM2 (FRAS1 related extracellular matrix 2)
- CHD7 (chromodomain helicase DNA binding protein 7)
- MED25 (mediator complex subunit 25)
- TOP2B (DNA topoisomerase II beta)
- PWAR1 (Prader Willi/Angelman region RNA 1)
- TP63 (tumor protein p63)
- DHCR7 (7-dehydrocholesterol reductase)
- SOX9 (SRY-box transcription factor 9)
- ORC4 (origin recognition complex subunit 4)
- MOGS (mannosyl-oligosaccharide glucosidase)
- UBE3B (ubiquitin protein ligase E3B)
- ESCO2 (establishment of sister chromatid cohesion N-acetyltransferase 2)
- SETBP1 (SET binding protein 1)
- NR5A1 (nuclear receptor subfamily 5 group A member 1)
- SPECC1L (sperm antigen with calponin homology and coiled-coil domains 1 like)
- NDUFB11 (NADH:ubiquinone oxidoreductase subunit B11)
- PEX3 (peroxisomal biogenesis factor 3)
- PEX26 (peroxisomal biogenesis factor 26)
- PEX14 (peroxisomal biogenesis factor 14)
- PLAGL1 (PLAG1 like zinc finger 1)
- PEX13 (peroxisomal biogenesis factor 13)
- KAT6B (lysine acetyltransferase 6B)
- FDXR (ferredoxin reductase)
- SIM1 (SIM bHLH transcription factor 1)
- PEX1 (peroxisomal biogenesis factor 1)
- PEX11B (peroxisomal biogenesis factor 11 beta)
- RIPK4 (receptor interacting serine/threonine kinase 4)
- RAC3 (Rac family small GTPase 3)
- PEX16 (peroxisomal biogenesis factor 16)
- AR (androgen receptor)
- PWRN1 (Prader-Willi region non-protein coding RNA 1)
- NR0B1 (nuclear receptor subfamily 0 group B member 1)
- GMNN (geminin DNA replication inhibitor)
- TALDO1 (transaldolase 1)
- CDC45 (cell division cycle 45)
- WNT5A (Wnt family member 5A)
- HCCS (holocytochrome c synthase)
- TOE1 (target of EGR1, exonuclease)
- HERC2 (HECT and RLD domain containing E3 ubiquitin protein ligase 2)
- SNORD115-1 (small nucleolar RNA, C/D box 115-1)
- TNXB (tenascin XB)
- TRAIP (TRAF interacting protein)
- WT1 (WT1 transcription factor)
- MAGEL2 (MAGE family member L2)
- PORCN (porcupine O-acyltransferase)
- SMARCA2 (SWI/SNF related BAF chromatin remodeling complex subunit ATPase 2)
- DHCR24 (24-dehydrocholesterol reductase)
- ZFPM2 (zinc finger protein, FOG family member 2)
- SMC3 (structural maintenance of chromosomes 3)
- OCA2 (OCA2 melanosomal transmembrane protein)
- BRD4 (bromodomain containing 4)
- CHRNG (cholinergic receptor nicotinic gamma subunit)
- LIPE (lipase E, hormone sensitive type)
- SNHG14 (small nucleolar RNA host gene 14)
- PPP2R3C (protein phosphatase 2 regulatory subunit B''gamma)
- HSD17B3 (hydroxysteroid 17-beta dehydrogenase 3)
- DONSON (DNA replication fork stabilization factor DONSON)
- CYP19A1 (cytochrome P450 family 19 subfamily A member 1)
- TBX15 (T-box transcription factor 15)
- RAB3GAP2 (RAB3 GTPase activating non-catalytic protein subunit 2)
- ATIC (5-aminoimidazole-4-carboxamide ribonucleotide formyltransferase/IMP cyclohydrolase)
